Phenotype: viability: decreased (ethanol)
Species: Saccharomyces cerevisiae S288C
Database: Saccharomyces Genome Database phenotype annotations
Parent terms: is a viability: decreased

Genes whose perturbation gives this phenotype (1):
- YAP1 (DNA-binding transcription factor YAP1): null, classical genetics, storage for 72 hours at 12 deg C PMID:23838012
